PMC9538974-JCB 202111137 TableS3.xlsx-AD16 EX527 Down Genes GO BP-Unnamed 13
Homo sapiens, Enrichr library Rummagene signatures

Study: PMC9538974
Set type: gene sets mined from supplementary tables of open-access papers
Resource: https://rummagene.com/

Labelled down (10):
EGFLAM, OSBPL7, CAT, IGF1, ADIPOQ, HGF, CD36, PRDX4, HADH, LEP
